CUL3
Homo sapiens, miEAA, miRTarBase mature

microRNAs (64):
hsa-miR-15b-5p hsa-miR-646 hsa-miR-591 hsa-miR-511-3p hsa-miR-301b-3p hsa-miR-520b-3p hsa-miR-203a-3p hsa-miR-373-3p hsa-miR-5197-3p hsa-miR-302b-3p hsa-miR-372-3p hsa-miR-3529-5p hsa-miR-519a-3p hsa-miR-16-5p hsa-miR-520a-3p hsa-miR-4451 hsa-miR-3120-3p hsa-miR-520d-3p hsa-miR-4524b-5p hsa-miR-4477a hsa-miR-4705 hsa-miR-195-5p hsa-miR-302e hsa-miR-301a-3p hsa-miR-6734-3p
hsa-miR-6838-5p hsa-miR-339-5p hsa-miR-1265 hsa-miR-503-5p hsa-miR-520c-3p hsa-miR-497-5p hsa-miR-302d-3p hsa-miR-3177-5p hsa-miR-670-5p hsa-miR-3666 hsa-miR-15a-5p hsa-miR-130b-3p hsa-miR-4635 hsa-miR-6807-5p hsa-miR-302a-3p hsa-miR-130a-3p hsa-miR-379-5p hsa-miR-519b-3p hsa-miR-424-5p hsa-miR-18a-3p hsa-miR-454-3p hsa-miR-4650-3p hsa-miR-1233-3p hsa-miR-1225-3p hsa-miR-192-5p
hsa-miR-4524a-5p hsa-let-7b-5p hsa-miR-99a-5p hsa-miR-3613-5p hsa-miR-10a-5p hsa-miR-519c-3p hsa-miR-4536-5p hsa-miR-520e-3p hsa-miR-1266-3p hsa-miR-302c-3p hsa-miR-4764-5p hsa-miR-218-5p hsa-miR-4668-3p hsa-miR-4295
